Natural Killer cell - Skin
Homo sapiens, Enrichr library HuBMAP ASCTplusB augmented 2022

Set type: marker genes of a cell type
Resource: https://hubmapconsortium.github.io/ccf-asct-reporter/

Genes (103):
- SH2D1A (SH2 domain containing 1A)
- TLR8 (toll like receptor 8)
- JAML (junction adhesion molecule like)
- FCGR2C (Fc gamma receptor IIc (gene/pseudogene))
- SIT1 (signaling threshold regulating transmembrane adaptor 1)
- P2RY10 (P2Y receptor family member 10)
- PRF1 (perforin 1)
- SAMSN1 (SAM domain, SH3 domain and nuclear localization signals 1)
- RNASE6 (ribonuclease A family member 6)
- GIMAP8 (GTPase, IMAP family member 8)
- P2RY13 (purinergic receptor P2Y13)
- ICOS (inducible T cell costimulator)
- TYROBP (transmembrane immune signaling adaptor TYROBP)
- IRF8 (interferon regulatory factor 8)
- FPR3 (formyl peptide receptor 3)
- SIGLEC1 (sialic acid binding Ig like lectin 1)
- SPI1 (Spi-1 proto-oncogene)
- C1QB (complement C1q B chain)
- CYTIP (cytohesin 1 interacting protein)
- HK3 (hexokinase 3)
- BATF (basic leucine zipper ATF-like transcription factor)
- GIMAP4 (GTPase, IMAP family member 4)
- STAB1 (stabilin 1)
- FCGR3B (Fc gamma receptor IIIb)
- VSIG4 (V-set and immunoglobulin domain containing 4)
- GZMK (granzyme K)
- TRGC2 (T cell receptor gamma constant 2)
- SKAP1 (src kinase associated phosphoprotein 1)
- AIF1 (allograft inflammatory factor 1)
- GIMAP5 (GTPase, IMAP family member 5)
- PLEK (pleckstrin)
- BIN2 (bridging integrator 2)
- CCL21 (C-C motif chemokine ligand 21)
- PARVG (parvin gamma)
- PLVAP (plasmalemma vesicle associated protein)
- CD40LG (CD40 ligand)
- MS4A14 (membrane spanning 4-domains A14)
- CST7 (cystatin F)
- LYZ (lysozyme)
- CD93 (CD93 molecule)
- CD48 (CD48 molecule)
- GIMAP6 (GTPase, IMAP family member 6)
- CCR5 (C-C motif chemokine receptor 5)
- CD247 (CD247 molecule)
- SASH3 (SAM and SH3 domain containing 3)
- LY86 (lymphocyte antigen 86)
- TRAT1 (T cell receptor associated transmembrane adaptor 1)
- CYBB (cytochrome b-245 beta chain)
- CCR1 (C-C motif chemokine receptor 1)
- GZMA (granzyme A)
- MRC1 (mannose receptor C-type 1)
- CD3D (CD3 delta subunit of T-cell receptor complex)
- SLAMF1 (signaling lymphocytic activation molecule family member 1)
- TIFAB (TIFA inhibitor)
- SELP (selectin P)
- WDFY4 (WDFY family member 4)
- ITGAM (integrin subunit alpha M)
- GRAP2 (GRB2 related adaptor protein 2)
- LILRB2 (leukocyte immunoglobulin like receptor B2)
- SIRPG (signal regulatory protein gamma)
- TRAC (T cell receptor alpha constant)
- GPR171 (G protein-coupled receptor 171)
- CCR2 (C-C motif chemokine receptor 2)
- BTK (Bruton tyrosine kinase)
- TIGIT (T cell immunoreceptor with Ig and ITIM domains)
- CD5 (CD5 molecule)
- CD300A (CD300a molecule)
- IKZF1 (IKAROS family zinc finger 1)
- TMEM273 (transmembrane protein 273)
- CLEC5A (C-type lectin domain containing 5A)
- HCK (HCK proto-oncogene, Src family tyrosine kinase)
- CCL19 (C-C motif chemokine ligand 19)
- F13A1 (coagulation factor XIII A chain)
- FOLR2 (folate receptor beta)
- UBASH3A (ubiquitin associated and SH3 domain containing A)
- KLRB1 (killer cell lectin like receptor B1)
- SLA (Src like adaptor)
- CD52 (CD52 molecule)
- IL10RA (interleukin 10 receptor subunit alpha)
- SELE (selectin E)
- CD69 (CD69 molecule)
- ZNF831 (zinc finger protein 831)
- LCP2 (lymphocyte cytosolic protein 2)
- RAMP3 (receptor activity modifying protein 3)
- C1QA (complement C1q A chain)
- GIMAP7 (GTPase, IMAP family member 7)
- CD3E (CD3 epsilon subunit of T-cell receptor complex)
- ALOX5AP (arachidonate 5-lipoxygenase activating protein)
- C1QC (complement C1q C chain)
- CD53 (CD53 molecule)
- RNASE1 (ribonuclease A family member 1, pancreatic)
- MS4A4A (membrane spanning 4-domains A4A)
- IL2RG (interleukin 2 receptor subunit gamma)
- NCAM1 (neural cell adhesion molecule 1)
- NCF4 (neutrophil cytosolic factor 4)
- CD2 (CD2 molecule)
- TNFSF8 (TNF superfamily member 8)
- FCGR3A (Fc gamma receptor IIIa)
- MNDA (myeloid cell nuclear differentiation antigen)
- MPEG1 (macrophage expressed 1)
- TRBC1 (T cell receptor beta constant 1)
- CLEC10A (C-type lectin domain containing 10A)
- CXCR3 (C-X-C motif chemokine receptor 3)
